chemical compound accumulation: decreased (sn-glycerol 3-phosphate)
Saccharomyces cerevisiae S288C, Saccharomyces Genome Database phenotype annotations

Parent terms: is a chemical compound accumulation: decreased

Genes whose perturbation gives this phenotype (1):
- PEX3 (Pex3p): null, classical genetics, log2 ratio of pex3/WT < −0.2 PMID:41612055
